# PD180324

Organism: Homo sapiens
Source: Probes & Drugs

Targets (5):
- CA7 (carbonic anhydrase 7): biochemical pActivity 8.1
- CA2 (carbonic anhydrase 2): biochemical pActivity 7.08
- CA1 (carbonic anhydrase 1): biochemical pActivity 7.37
- CA12 (carbonic anhydrase 12): biochemical pActivity 8.32
- CA14 (carbonic anhydrase 14): biochemical pActivity 7.09
